# DDX51

Organism: Homo sapiens
Source: Enrichr library BioPlex 2017
Set type: proteins that physically interact with the named protein or belong to its complex
Resource: http://bioplex.hms.harvard.edu/

Genes (18):
- NEUROG3 (neurogenin 3)
- PLEKHO1 (pleckstrin homology domain containing O1)
- ZNF512 (zinc finger protein 512)
- RRP8 (ribosomal RNA processing 8)
- RPL18A (ribosomal protein L18a)
- RPL18 (ribosomal protein L18)
- GTF3C2 (general transcription factor IIIC subunit 2)
- MECP2 (methyl-CpG binding protein 2)
- MACROH2A2 (macroH2A.2 histone)
- FGF3 (fibroblast growth factor 3)
- RBM4 (RNA binding motif protein 4)
- CASQ2 (calsequestrin 2)
- RSBN1 (round spermatid basic protein 1)
- RBM34 (RNA binding motif protein 34)
- FGF8 (fibroblast growth factor 8)
- CCDC59 (coiled-coil domain containing 59)
- NOL8 (nucleolar protein 8)
- NPM1 (nucleophosmin 1)
